Organism: Mus musculus
Source: miEAA, miRPathDB GO Biological process mature

microRNAs (6):
- mmu-miR-148a-3p
- mmu-miR-148b-3p
- mmu-miR-152-3p
- mmu-miR-1960
- mmu-miR-378a-3p
- mmu-miR-509-5p

microRNA set: positive regulation of alpha-beta T cell activation
